GO term: sodium ion import across plasma membrane
Species: Gallus gallus
Database: Gene Ontology annotations
Description: The directed movement of sodium ions from outside of a cell, across the plasma membrane and into the cytosol.
Identifier: GO:0098719
Synonyms: sodium import; sodium ion import into cell
Parent terms: is a sodium ion transmembrane transport; is a inorganic cation import across plasma membrane
Aspect: biological process
Evidence codes: IBA biological aspect of ancestor; IEA electronic annotation

Genes annotated directly (1):
- SLC9A3 (solute carrier family 9 member A3): involved in, IBA; IEA

Genes annotated directly: involved in, IBA (7):
LOC422276, SLC9A6, SLC9A4, SLC9A5, SLC9A9, SLC9A7, SLC9A2

Genes annotated directly: involved in, IEA (10):
SLC5A1, HCN4, SLC6A1, SLC5A6, SCNN1A, SCNN1G, HCN2, SCN5A, SCNN1B, SCNN1D
